Disease: Obesity due to prohormone convertase I deficiency
Species: Homo sapiens
Database: Orphanet rare diseases and associated genes
Description: A rare genetic endocrine disease characterized by early onset of severe intractable diarrhea and intestinal malabsorption, followed by obesity and hormonal deficiencies due to insufficient activation of several prohormones, resulting in hypocortisolism, hypothyroidism, diabetes insipidus, hypogonadism, growth deficiency, and diabetes mellitus. Extent and age of onset of hormone deficiencies are variable between patients.
Identifier: ORPHA:71528
Parent terms: is a Obesity due to congenital leptin resistance; is a Endocrinopathy with congenital hypogonadotropic hypogonadism as a major feature

Associated genes (1):
- PCSK1 (proprotein convertase subtilisin/kexin type 1): disease-causing germline mutation(s), PMID:9207799 PMID:17595246
